TG(20:1(11Z)/18:3(6Z,9Z,12Z)/20:2n6)
Homo sapiens, Harmonizome dataset HMDB Metabolites of Enzymes

Link: http://www.hmdb.ca/metabolites/HMDB50610
Set type: metabolite
Association: protein-metabolite associations by manual literature curation
Measurement: association by literature curation

Genes (34):
APOA1, APOA4, APOA5, APOB, APOC3, APOE, CD36, CEL, CES1, CETP, CPT1A, CPT1B, CPT2, DGAT1, DGAT2, LIPA, LIPC, LIPE, LIPF, LIPG, LPL, MGLL, MOGAT1, MOGAT2, MOGAT3,
MTTP, P4HB, PLB1, PNLIP, PNLIPRP1, PNLIPRP2, PNPLA3, PNPLA4, SLC27A1
